immunoglobulin secretion
Mus musculus, miEAA, miRPathDB GO Biological process mature

microRNAs (6):
mmu-miR-148a-3p mmu-miR-148b-3p mmu-miR-152-3p mmu-miR-1960 mmu-miR-378a-3p mmu-miR-509-5p
